Organism: Homo sapiens
Source: Enrichr library Rummagene transcription factors
Set type: gene sets mined from supplementary tables of open-access papers
Resource: https://rummagene.com/

Genes (19):
- OBSL1 (obscurin like cytoskeletal adaptor 1)
- PAPPA2 (pappalysin 2)
- PAX6 (paired box 6)
- PITX2 (paired like homeodomain 2)
- PNPLA6 (patatin like domain 6, lysophospholipase)
- POU1F1 (POU class 1 homeobox 1)
- PRKG2 (protein kinase cGMP-dependent 2)
- PROKR2 (prokineticin receptor 2)
- PROP1 (PROP paired-like homeobox 1)
- PTCH1 (patched 1)
- PTPN11 (protein tyrosine phosphatase non-receptor type 11)
- RAB3IP (RAB3A interacting protein)
- RAF1 (Raf-1 proto-oncogene, serine/threonine kinase)
- RASA2 (RAS p21 protein activator 2)
- RIT1 (Ras like without CAAX 1)
- RNPC3 (RNA binding region (RNP1, RRM) containing 3)
- ROR2 (ROR family WNT receptor 2)
- RUNX2 (RUNX family transcription factor 2)
- SHH (sonic hedgehog signaling molecule)

Set: PMC9716379-supplementary Table 1.pdf-0-OTX2 OTX2
Study: PMC9716379
